Organism: Homo sapiens
Source: miEAA, miRPathDB Reactome mature

microRNAs (22):
hsa-miR-1203, hsa-miR-184, hsa-miR-376a-2-5p, hsa-miR-8067, hsa-miR-505-5p, hsa-miR-4475, hsa-miR-652-3p, hsa-miR-216b-5p, hsa-miR-624-5p, hsa-miR-186-5p, hsa-miR-1911-5p, hsa-miR-324-5p, hsa-miR-6508-5p, hsa-miR-15b-5p, hsa-miR-212-3p, hsa-miR-615-3p, hsa-miR-149-5p, hsa-miR-125b-5p, hsa-miR-133b, hsa-miR-423-3p, hsa-miR-193b-3p, hsa-miR-5007-5p

microRNA set: SUMOylation of DNA damage response and repair proteins
